# negative regulation of erythrocyte differentiation

Organism: Bos taurus
Source: Gene Ontology annotations
Aspect: biological process
Evidence codes: IEA electronic annotation; ISS sequence or structural similarity

Any process that stops, prevents, or reduces the frequency, rate or extent of erythrocyte differentiation.

Genes annotated directly (5):
- STAT5A (signal transducer and activator of transcription 5A): involved in, ISS
- LDB1 (LIM domain binding 1): involved in, IEA
- HSPA9 (heat shock protein family A (Hsp70) member 9): involved in, ISS; IEA
- STAT5B (signal transducer and activator of transcription 5B): involved in, ISS
- ZFP36 (ZFP36 ring finger protein): involved in, IEA; ISS

Identifier: GO:0045647
Synonyms: down regulation of erythrocyte differentiation; down-regulation of erythrocyte differentiation; downregulation of erythrocyte differentiation; negative regulation of RBC differentiation; negative regulation of red blood cell differentiation
Parent terms: is a negative regulation of myeloid cell differentiation; is a regulation of erythrocyte differentiation
Regulates: negatively regulates erythrocyte differentiation
